tyrosinemia type II
Homo sapiens, Alliance of Genome Resources disease annotations

A tyrosinemia that has material basis in deficiency of hepatic tyrosine aminotransferase located in the liver and is characterized by keratitis, painful palmoplantar hyperkeratosis, mental retardation, and elevated serum tyrosine levels.

Identifier: DOID:0050725
Synonyms: hereditary tyrosinemia type II; oculocutaneous tyrosinemia; Richner-Hanhart syndrome; Richner-Hanhart syndromes; Richner-Hanhart syndrome, tyrosinosis, oculocutaneous type; type 2 tyrosinemia
Parent terms: is a skin disease; is a liver disease; is a tyrosinemia
Evidence codes: IAGP association of genotype and phenotype

Associated genes (1):
- TAT (tyrosine aminotransferase): implicated, IAGP
